GO term: chemorepulsion involved in interneuron migration from the subpallium to the cortex
Species: Rattus norvegicus
Database: Gene Ontology annotations
Description: The creation and reception of signals that result in the movement of interneurons away from the signal during migration from the subpallium to the cortex.
Identifier: GO:0021842
Synonyms: negative chemotaxis involved in interneuron migration from the subpallium to the cortex
Parent terms: is a negative chemotaxis; part of directional guidance of interneurons involved in migration from the subpallium to the cortex
Aspect: biological process
Evidence codes: ISO sequence orthology

Genes annotated directly (2):
- Nrg1 (neuregulin 1): acts upstream of or within, ISO
- Nrg3 (neuregulin 3): acts upstream of or within, ISO
